# increased interleukin-3 secretion

Organism: Mus musculus
Source: Mouse Genome Informatics, Mammalian Phenotype annotations of single-gene genotypes

increase in the production or release of a multilineage cell growth factor secreted by lymphocytes, epithelial cells and astrocytes which stimulates clonal proliferation and differentiation of various types of blood and tissue cells

Genes whose perturbation gives this phenotype (1):
- B2m (beta-2 microglobulin): B2m<tm1Jae>/B2m<tm1Jae> PMID:9164958

Identifier: MP:0008696
Synonyms: increased colony-stimulating factor 2 alpha secretion; increased eosinophil-mast cell growth-factor secretion; increased erythrocyte burst-promoting factor secretion; increased haematopoietin-2 secretion; increased hematopoietin-2 secretion; increased IL-3 secretion
Parent terms: is a abnormal interleukin-3 secretion
